# KIF13A

Organism: Homo sapiens
Source: Harmonizome dataset NURSA Protein-Protein Interactions
Set type: interacting protein
Association: protein-protein associations by co-occurrence of proteins in complexes recovered using IP-MS
Measurement: protein complex by immuno-precipitation followed by mass spectrometry

kinesin family member 13A. This gene encodes a member of the kinesin family of microtubule-based motor proteins that function in the positioning of endosomes. This family member can direct mannose-6-phosphate receptor-containing vesicles from the trans-Golgi network to the plasma membrane, and it is necessary for the steady-state distribution of late endosomes/lysosomes. It is also required for the translocation of FYVE-CENT and TTC19 from the centrosome to the midbody during cytokinesis, and it plays a role in melanosome maturation. Alternative splicing of this gene results in multiple transcript variants. [provided by RefSeq, Aug 2011] (NCBI Entrez Gene Database, 63971)

Genes (7):
- USP34 (ubiquitin specific peptidase 34)
- ARMC7 (armadillo repeat containing 7)
- VWA8 (von Willebrand factor A domain containing 8)
- DIAPH1 (diaphanous related formin 1)
- THEMIS (thymocyte selection associated)
- KPNA6 (karyopherin subunit alpha 6)
- NUP50 (nucleoporin 50)

Link: http://www.ncbi.nlm.nih.gov/gene/63971
